BL5800 (GSG2)
Homo sapiens, Harmonizome dataset NURSA Protein Complexes

Set type: protein complex
Association: protein-protein complex associations by identification of protein in complex recovered using IP-MS
Measurement: protein complex by immuno-precipitation followed by mass spectrometry

Genes (60):
- HSPA5 (heat shock protein family A (Hsp70) member 5)
- HSP90AA1 (heat shock protein 90 alpha family class A member 1)
- CCAR1 (cell division cycle and apoptosis regulator 1)
- RPL7 (ribosomal protein L7)
- RPS8 (ribosomal protein S8)
- TUBB6 (tubulin beta 6 class V)
- HSPA2 (heat shock protein family A (Hsp70) member 2)
- TUBB (tubulin beta class I)
- HSPA8 (heat shock protein family A (Hsp70) member 8)
- RBBP7 (RB binding protein 7, chromatin remodeling factor)
- SEC16A (SEC16 homolog A, endoplasmic reticulum export factor)
- MTHFD1L (methylenetetrahydrofolate dehydrogenase (NADP+ dependent) 1 like)
- NES (nestin)
- HSP90AB1 (heat shock protein 90 alpha family class B member 1)
- NUMA1 (nuclear mitotic apparatus protein 1)
- RPL18 (ribosomal protein L18)
- ZNF730 (zinc finger protein 730)
- UCN3 (urocortin 3)
- WRNIP1 (WRN helicase interacting protein 1)
- EEF1A2 (eukaryotic translation elongation factor 1 alpha 2)
- HERC4 (HECT and RLD domain containing E3 ubiquitin protein ligase 4)
- BCAS2 (BCAS2 pre-mRNA processing factor)
- RPS3 (ribosomal protein S3)
- HNRNPA2B1 (heterogeneous nuclear ribonucleoprotein A2/B1)
- PDZD2 (PDZ domain containing 2)
- DCD (dermcidin)
- RPL11 (ribosomal protein L11)
- GAPDH (glyceraldehyde-3-phosphate dehydrogenase)
- RFC2 (replication factor C subunit 2)
- TUBA3E (tubulin alpha 3e)
- LOC285804 (uncharacterized LOC285804)
- AQR (aquarius intron-binding spliceosomal factor)
- RPL8 (ribosomal protein L8)
- KNSTRN (kinetochore localized astrin (SPAG5) binding protein)
- PRPF19 (pre-mRNA processing factor 19)
- DDX51 (DEAD-box helicase 51)
- ZNF318 (zinc finger protein 318)
- RPL13 (ribosomal protein L13)
- H2AC7 (H2A clustered histone 7)
- ALDOA (aldolase, fructose-bisphosphate A)
- TUBB2A (tubulin beta 2A class IIa)
- HNRNPU (heterogeneous nuclear ribonucleoprotein U)
- DSP (desmoplakin)
- LMNA (lamin A/C)
- TOP2A (DNA topoisomerase II alpha)
- FLNA (filamin A)
- ENO1 (enolase 1)
- IRF2BP2 (interferon regulatory factor 2 binding protein 2)
- ACTG1 (actin gamma 1)
- TUBB4B (tubulin beta 4B class IVb)
- VIM (vimentin)
- CDC5L (cell division cycle 5 like)
- MYH9 (myosin heavy chain 9)
- H2BC10 (H2B clustered histone 10)
- C4B (complement C4B (Chido/Rodgers blood group))
- ACTG2 (actin gamma 2, smooth muscle)
- HSPA6 (heat shock protein family A (Hsp70) member 6)
- PFN1 (profilin 1)
- XPO4 (exportin 4)
- GNGT1 (G protein subunit gamma transducin 1)
